Organism: Homo sapiens
Source: DisGeNET, curated associations
Class: Neoplastic Process

Associated genes (87):
- TP53 (tumor protein p53): score 0.90; CGI, CTD; 3 papers
- CDKN2B (cyclin dependent kinase inhibitor 2B): score 0.70; CGI, CTD; 2 papers
- IDH1 (isocitrate dehydrogenase (NADP(+)) 1): score 0.70; CGI, CTD, UNIPROT; 5 papers
- PTEN (phosphatase and tensin homolog): score 0.70; CGI, CTD, UNIPROT; 1 papers
- NBN (nibrin): score 0.62; CGI, GENOMICS_ENGLAND; 1 papers
- ATM (ATM serine/threonine kinase): score 0.60; CGI, GENOMICS_ENGLAND; 1 papers
- BRAF (B-Raf proto-oncogene, serine/threonine kinase): score 0.60; CGI, CTD; 1 papers
- CDKN2A (cyclin dependent kinase inhibitor 2A): score 0.60; CGI, CTD; 2 papers
- SPP1 (secreted phosphoprotein 1): score 0.60; CTD; 1 papers
- NF1 (neurofibromin 1): score 0.58; CGI, CTD; 1 papers
- HRAS (HRas proto-oncogene, GTPase): score 0.52; CTD; 1 papers
- ACVR1 (activin A receptor type 1): score 0.50; CGI, CTD; 3 papers
- EGFR (epidermal growth factor receptor): score 0.50; CGI; 0 papers
- PHLDB1 (pleckstrin homology like domain family B member 1): score 0.50; CTD; 1 papers
- RTEL1 (regulator of telomere elongation helicase 1): score 0.50; CTD; 2 papers
- CCDC26 (CCDC26 long non-coding RNA): score 0.50; CTD; 1 papers
- ATRX (ATRX chromatin remodeler): score 0.40; CTD; 2 papers
- BMI1 (BMI1 proto-oncogene, polycomb ring finger): score 0.40; CTD; 1 papers
- CHI3L1 (chitinase 3 like 1): score 0.40; CTD; 1 papers
- ERBB2 (erb-b2 receptor tyrosine kinase 2): score 0.40; CTD; 0 papers
- FGF2 (fibroblast growth factor 2): score 0.40; CTD; 1 papers
- GDNF (glial cell derived neurotrophic factor): score 0.40; CTD; 1 papers
- H3-3A (H3.3 histone A): score 0.40; CTD; 2 papers
- MDM2 (MDM2 proto-oncogene): score 0.40; CGI; 0 papers
- MGMT (O-6-methylguanine-DNA methyltransferase): score 0.40; CTD; 3 papers
- PIK3CA (phosphatidylinositol-4,5-bisphosphate 3-kinase catalytic subunit alpha): score 0.40; CGI; 0 papers
- PTGS2 (prostaglandin-endoperoxide synthase 2): score 0.40; CTD; 1 papers
- TERT (telomerase reverse transcriptase): score 0.40; CTD; 2 papers
- TNF (tumor necrosis factor): score 0.40; CTD; 1 papers
- XRCC1 (X-ray repair cross complementing 1): score 0.40; CTD; 1 papers
- TNFSF10 (TNF superfamily member 10): score 0.40; CTD; 2 papers
- GSTP1 (glutathione S-transferase pi 1): score 0.38; CTD; 1 papers
- PLK1 (polo like kinase 1): score 0.37; CTD; 1 papers
- RAF1 (Raf-1 proto-oncogene, serine/threonine kinase): score 0.37; CTD; 1 papers
- ROS1 (ROS proto-oncogene 1, receptor tyrosine kinase): score 0.37; CTD; 1 papers
- SLC5A5 (solute carrier family 5 member 5): score 0.37; CTD; 1 papers
- HLA-C (major histocompatibility complex, class I, C): score 0.36; CTD; 1 papers
- KLF6 (KLF transcription factor 6): score 0.35; CGI; 0 papers
- STMN1 (stathmin 1): score 0.35; CTD; 1 papers
- TFRC (transferrin receptor): score 0.35; CTD; 1 papers
- TOP2A (DNA topoisomerase II alpha): score 0.35; CTD; 1 papers
- POT1 (protection of telomeres 1): score 0.35; CTD; 0 papers
- FBXW7 (F-box and WD repeat domain containing 7): score 0.35; CTD; 1 papers
- CLCN3 (Cl-/H+ antiporter 3): score 0.34; CTD; 1 papers
- FGFR1 (fibroblast growth factor receptor 1): score 0.34; CTD; 1 papers
- MDK (midkine): score 0.34; CTD; 1 papers
- NTRK1 (neurotrophic receptor tyrosine kinase 1): score 0.34; CTD; 1 papers
- CAT (catalase): score 0.33; CTD; 1 papers
- HLA-A (major histocompatibility complex, class I, A): score 0.33; CTD; 1 papers
- SOD1 (superoxide dismutase 1): score 0.33; CTD; 1 papers
- XBP1 (X-box binding protein 1): score 0.33; CTD; 1 papers
- CIC (capicua transcriptional repressor): score 0.33; CGI; 0 papers
- ALK (ALK receptor tyrosine kinase): score 0.32; CGI; 0 papers
- APC (APC regulator of Wnt signaling pathway): score 0.32; CGI; 0 papers
- ATP1B2 (ATPase Na+/K+ transporting subunit beta 2): score 0.32; CTD; 1 papers
- CDKN2C (cyclin dependent kinase inhibitor 2C): score 0.32; CGI; 0 papers
- HLA-B (major histocompatibility complex, class I, B): score 0.32; CTD; 1 papers
- MSH2 (mutS homolog 2): score 0.32; UNIPROT; 0 papers
- MYB (MYB proto-oncogene, transcription factor): score 0.32; CTD; 2 papers
- PIK3R1 (phosphoinositide-3-kinase regulatory subunit 1): score 0.32; CGI; 0 papers
- PPM1D (protein phosphatase, Mg2+/Mn2+ dependent 1D): score 0.32; CTD; 1 papers
- FUBP1 (far upstream element binding protein 1): score 0.32; CGI; 0 papers
- HMGN5 (high mobility group nucleosome binding domain 5): score 0.32; CTD; 1 papers
- APOD (apolipoprotein D): score 0.31; CTD; 1 papers
- ATR (ATR checkpoint kinase): score 0.31; CGI; 0 papers
- CLCN2 (chloride voltage-gated channel 2): score 0.31; CTD; 1 papers
- DMBT1 (deleted in malignant brain tumors 1): score 0.31; UNIPROT; 0 papers
- FTH1 (ferritin heavy chain 1): score 0.31; CTD; 1 papers
- NTRK3 (neurotrophic receptor tyrosine kinase 3): score 0.31; CTD; 1 papers
- PMS2 (PMS1 homolog 2, mismatch repair system component): score 0.31; CGI; 0 papers
- H3C2 (H3 clustered histone 2): score 0.31; CTD; 1 papers
- BRCA2 (BRCA2 DNA repair associated): score 0.30; CTD; 0 papers
- CLCN5 (Cl-/H+ antiporter 5): score 0.30; CTD; 1 papers
- CCR4 (C-C motif chemokine receptor 4): score 0.30; CTD; 1 papers
- DMXL1 (Dmx like 1): score 0.30; CTD; 1 papers
- IL12A (interleukin 12A): score 0.30; CTD; 1 papers
- IL12B (interleukin 12B): score 0.30; CTD; 1 papers
- MYBL1 (MYB proto-oncogene like 1): score 0.30; CTD; 1 papers
- MYLK (myosin light chain kinase): score 0.30; CTD; 1 papers
- NTRK2 (neurotrophic receptor tyrosine kinase 2): score 0.30; CTD; 1 papers
- QKI (QKI, KH domain containing RNA binding): score 0.30; CTD; 1 papers
- STAG2 (STAG2 cohesin complex component): score 0.30; CGI; 0 papers
- FAM107A (family with sequence similarity 107 member A): score 0.30; CTD; 1 papers
- PSD3 (pleckstrin and Sec7 domain containing 3): score 0.30; CTD; 1 papers
- SUZ12 (SUZ12 polycomb repressive complex 2 subunit): score 0.30; CTD; 1 papers
- TRIM29 (tripartite motif containing 29): score 0.30; CTD; 1 papers
- XAF1 (XIAP associated factor 1): score 0.30; CTD; 1 papers

Disease: Glioma
UMLS: C0017638
